Disease: Congenital Central Hypoventilation Syndrome 3
Species: Rattus norvegicus
Database: Rat Genome Database disease ontology annotations
Description: An autosomal recessive disorder characterized by slow and shallow breathing due to a deficiency in autonomic control of respiration. Caused by homozygous mutation in the LBX1 gene on chromosome 10q24. (OMIM)
Identifier: DOID:9002001
Synonyms: CCHS3
Parent terms: is a congenital central hypoventilation syndrome
Evidence codes: ISO sequence orthology

Genes annotated directly (1):
- Lbx1 (ladybird homeobox 1): ISO from OMIM; ISO from ClinVar PMID:25741868
